# G-protein beta/gamma-subunit complex binding (GO:0031683)

Organism: Caenorhabditis elegans
Source: WormEnrichr library Coexpression Predicted GO Molecular Function 2018
Set type: genes predicted for the term from their co-expression with genes already linked to it

Genes (200):
slo-1, ser-7, flp-13, cdkl-1, tax-6, sulp-1, twk-29, pcdr-1, eat-4, Y42A5A.1, gar-2, glc-3, tyra-3, egl-21, shl-1, twk-7, unc-18, camt-1, snt-3, twk-17, glr-3, flp-11, hif-1, slo-2, unc-73,
scd-2, unc-2, cfi-1, cpna-5, aat-5, H10E21.5, ubc-17, kin-2, twnk-1, ida-1, exp-2, cest-19, lgc-46, npr-3, pde-1, lgc-58, cmk-1, abts-3, pag-3, mgl-3, unc-86, dop-1, lin-14, cdk-14, kcnl-1,
saeg-1, tmc-1, mgl-2, cal-4, jnk-1, kcnl-3, odr-10, ncx-5, snt-7, unc-10, M03C11.1, klu-1, snt-4, dgk-1, gar-1, gpc-1, shw-1, gbb-1, ptl-1, rab-3, tom-1, lgc-50, cpna-4, flp-21, acr-19,
dop-2, mapk-15, lgc-57, unc-36, F21D12.3, sad-1, lron-14, kvs-3, shk-1, flp-1, inx-1, snt-1, unc-13, npr-1, cho-1, flp-9, dop-5, kvs-2, flp-22, dop-3, tbc-8, trk-1, gar-3, che-7, cha-1,
amt-2, F10E7.9, pitp-1, trp-2, egl-2, lgc-37, lgc-30, klu-2, aex-6, egl-3, acc-4, tba-5, ser-2, unc-103, lgc-56, egl-47, gnrr-4, mec-4, dyn-1, tyra-2, flp-7, npr-18, unc-31, C01C4.3, gpcp-1,
kcc-2, dlk-1, flp-18, kcnl-2, plc-1, ckk-1, nac-3, rab-37, ccb-1, lgc-55, unc-58, ser-3, kcnl-4, unc-14, arrd-17, ckr-2, syd-1, unc-47, npr-16, unc-9, unc-104, cka-2, odr-3, ubc-21, pdfr-1,
rgs-1, gpa-14, ncx-4, sbt-1, sta-1, nhr-6, gpa-7, gpa-2, unc-25, avr-14, mec-1, tpa-1, mod-1, cat-1, pef-1, aex-3, glc-4, npr-27, irk-1, amt-3, gpa-3, unc-49, unc-7, tbc-16, dop-6,
trp-1, seb-3, kvs-1, marc-5, daf-37, egl-36, tag-180, kin-29, cal-2, ser-4, mef-2, clip-1, gbb-2, unc-77, glr-5, lgc-38, sem-4, lgc-41, mec-2, lgc-39, pde-4, unc-43, twk-43, stn-1, unc-80
